Organism: Mus musculus
Source: miEAA, NPInter mature

microRNAs (5):
mmu-miR-335-3p, mmu-miR-1904, mmu-miR-369-3p, mmu-miR-145a-3p, mmu-miR-9-3p

microRNA set: Pcnx
